GOMF_CALCIUM_DIACYLGLYCEROL_DEPENDENT_SERINE_THREONINE_KINASE_ACTIVITY
Mus musculus, MSigDB 2026.2.Mm, GO molecular function

calcium,diacylglycerol-dependent serine/threonine kinase activity

Exact source: GO:0004698

Members (6):
- Prkca (protein kinase C, alpha)
- Prkcb (protein kinase C, beta)
- Prkcd (protein kinase C, delta)
- Prkce (protein kinase C, epsilon)
- Prkcg (protein kinase C, gamma)
- Prkcz (protein kinase C, zeta)
